# chromosomal disease

Organism: Drosophila melanogaster
Source: Alliance of Genome Resources disease annotations
Evidence codes: IEA electronic annotation

A genetic disease that has material basis in extra, missing, or re-arranged chromosomes.

Associated genes (1):
- Prosap (prosap): implicated via orthology, IEA based on SHANK3 (Hsa)

Further genes annotated to more specific terms (198):
14-3-3epsilon, 5-HT2B, Aatf, ACC, achi, Ald1, alphaSnap, alphaTub84B, alphaTub84D, Arp1, Arpc4, Asph, ASPP, Atx2, B52, beta-Spec, boi, cas, Cbp20, Cbs, Cdc45, CG10465, CG10903, CG10947, CG11035,
CG13887, CG13978, CG14020, CG14182, CG15099, CG15528, CG17841, CG31431, CG32425, CG3294, CG3808, CG3862, CG4907, CG5098, CG5342, CG5550, CG6179, CG6836, CG7512, CG7560, CG8545, CG8888, CG9876, ci, CLIP-190,
coro, Crk, CtsL2, CtsL3, Cyfip, Dap160, Dcr-1, dgrn, DIP2, dlg1, Doc3, Dph1, Dscam1, dsh, dve, Dyrk3, eIF4H1, eIF4H2, enok, Es2, esn, eya, fabp, Fmo-2, Fmr1,
fra, fs(1)h, Fsn, fz3, G9a, Gart, GATAd, Gdi, grn, hay, hh, Hira, Hk, Hr96, Hsp60A, Hsp60B, Hsp60C, Hsp60D, hth, IFT57, ihog, in, jumu, Klp68D, Letm1,
lgs, lilli, LIMK1, Lis-1, Lnk, Mad1, MAGE, Mau2, mbc, MED15, mEFTu1, mir-219, mnb, Mnt, mRpL15, mRpL40, nej, NfI, Nipped-B, Not1, NSD, nsl1, Nsun5, nudE, O-fut2,
opa, Optix, org-1, p120ctn, Pa1, pasha, pch2, pds5, PGAP1, Pi4KIIIalpha, PIG-N, Pis, pk, PlexB, Plp, Polr3E, Poxm, Pp4-19C, ptc, pug, RabX5, RfC3, RfC4, rl, Rph,
RpLP0, RpS14a, RpS14b, SA1, SA2, sea, Sec20, sfl, shu, SIDL, Sin3A, Six4, slgA, SmB, SMC1, SMC3, SMC5, Snap24, Snap25, so, Sod1, Sod3, sog, Sox100B, spel1,
sra, Src42A, srp, Synj, Tango2, Tao, tctn, Timp, tkv, toy, Trpm, Trxr1, Trxr2, Tsf2, tsu, Ube3a, Ufd1, Unc-76, UQCR-C2, vis, vtd, Xpd, Ypel

Identifier: DOID:0080014
Synonyms: Autosomal Chromosome Disorder; autosomal chromosome disorders; Chromosomal Disorder; chromosomal disorders; Chromosome Abnormality Disorder; Chromosome Abnormality Disorders
Parent terms: is a genetic disease; is a Congenital Abnormalities
Child terms with annotated genes: chromosomal duplication syndrome (45); autosomal dominant intellectual developmental disorder type FRA12A (1); mosaic variegated aneuploidy syndrome (3); Sotos syndrome (1); deafness, dystonia, and cerebral hypomyelination (1); Cornelia de Lange syndrome (7); Prader-Willi syndrome (4); branchiootorenal syndrome (4); Angelman syndrome (3); holoprosencephaly (21); Beckwith-Wiedemann syndrome (1); Sex Chromosome Disorders (11); Chromosome Deletion (108)
